fibrinolysis
Homo sapiens, Harmonizome dataset GO Biological Process Annotations 2015

A process that solubilizes fibrin in the bloodstream of a multicellular organism, chiefly by the proteolytic action of plasmin. (Gene Ontology, GO_0042730)

Link: http://amigo.geneontology.org/amigo/term/GO:0042730
Set type: biological process

Genes (18):
ANXA2, CPB2, F12, F2, GP1BA, HRG, KLKB1, KRT1, PLAT, PLAU, PLAUR, PLG, PROS1, SERPINB2, SERPINE1, SERPINF2, SERPING1, TMPRSS6
